Organism: Homo sapiens
Source: Probes & Drugs

Targets (21):
- GABRD (gamma-aminobutyric acid type A receptor subunit delta): biochemical pActivity 4.43
- ADORA2A (adenosine A2a receptor): cellular pActivity 5.07
- GABRE (gamma-aminobutyric acid type A receptor subunit epsilon): biochemical pActivity 4.43
- GABRG2 (gamma-aminobutyric acid type A receptor subunit gamma2): biochemical pActivity 4.43
- GABRA1 (gamma-aminobutyric acid type A receptor subunit alpha1): biochemical pActivity 4.43
- GABRB2 (gamma-aminobutyric acid type A receptor subunit beta2): biochemical pActivity 4.43
- GABRA4 (gamma-aminobutyric acid type A receptor subunit alpha4): biochemical pActivity 4.43
- GABRA6 (gamma-aminobutyric acid type A receptor subunit alpha6): biochemical pActivity 4.43
- PI4K2B (phosphatidylinositol 4-kinase type 2 beta): biochemical pActivity 4.16
- GABRG3 (gamma-aminobutyric acid type A receptor subunit gamma3): biochemical pActivity 4.43
- GABRG1 (gamma-aminobutyric acid type A receptor subunit gamma1): biochemical pActivity 4.43
- GABRA2 (gamma-aminobutyric acid type A receptor subunit alpha2): biochemical pActivity 4.43
- PI4KA (phosphatidylinositol 4-kinase alpha): biochemical pActivity 4.16
- PI4K2A (phosphatidylinositol 4-kinase type 2 alpha): biochemical pActivity 4.16
- GABRB3 (gamma-aminobutyric acid type A receptor subunit beta3): biochemical pActivity 4.43
- GABRB1 (gamma-aminobutyric acid type A receptor subunit beta1): biochemical pActivity 4.43
- GABRP (gamma-aminobutyric acid type A receptor subunit pi): biochemical pActivity 4.43
- GABRA3 (gamma-aminobutyric acid type A receptor subunit alpha3): biochemical pActivity 4.43
- GABRQ (gamma-aminobutyric acid type A receptor subunit theta): biochemical pActivity 4.43
- GABRA5 (gamma-aminobutyric acid type A receptor subunit alpha5): biochemical pActivity 4.43
- PI4KB (phosphatidylinositol 4-kinase beta): biochemical pActivity 4.16

Compound: CL-255413
